# mesothelioma

Organism: Homo sapiens
Source: Harmonizome dataset GeneRIF Biological Term Annotations
Set type: biological term
Association: gene-biological term associations from literature-supported statements describing functions of genes
Measurement: association by literature curation

A usually malignant and aggressive neoplasm of the mesothelium which is often associated with exposure to asbestos.. A tumor derived from mesothelial tissue (peritoneum, pleura, pericardium). It appears as broad sheets of cells, with some regions containing spindle-shaped, sarcoma-like cells and other regions showing adenomatous patterns. Pleural mesotheliomas have been linked to exposure to asbestos. (Dorland, 27th ed) (Experimental Factor Ontology, EFO_0000588)

Genes (209):
CCL2, CFLAR, EPHB2, POMC, TNXB, PLAUR, PTK2, NKX2-1, SPP1, PDPN, RHOA, SDC1, MAP2K5, MIR23A, STAT1, ACVR1, TRIP6, CLDN1, UPK3A, ZEB1, LTBP1, ARHGDIA, JUP, PPP1R15A, MUC16,
MIR21, MAPK7, EBAG9, ALCAM, LGALS1, TM4SF1, PRKCD, VEGFC, PIK3CA, CDKN2A, CD44, YY1, NAT2, ACTR1A, HMOX1, CD24, CEACAM5, BIRC3, ERCC1, PVT1, CCN2, AURKB, TNFRSF10B, MAPK3, CTNNB1,
CAV1, LGALS3, MAPK1, E2F1, ZIC1, TUBB3, KIT, MSLNL, PLXNA1, GAS5, SNAI2, SLC1A3, ALK, CALB2, AJUBA, DVL3, WT1, CLNS1A, MIR126, ITLN1, AQP1, WNT2, HGF, ATP5F1B, MGMT,
RELA, TXNDC2, DDIT3, CREB1, SP1, KRAS, MCAM, MIR625, AVEN, MET, PGF, RAB25, AKT1, KDR, PDGFRB, CACNA1H, MMP9, SFRP4, TOP2A, MIR145, MKI67, PDZK1IP1, SLC16A1, MMP14, VEGFA,
EHF, MUC1, PRAME, FGFR1, MIR16-2, CYP19A1, DPP4, TERT, TSC1, FOSL1, SDK1, FHIT, GREM1, AURKA, NF2, PTEN, CASP3, BAP1, IGF2BP3, KITLG, CD9, SSTR4, VCAN, KRT5, PTGS2,
SLC7A5, SRC, TP53, TWIST1, CUL1, FGF2, DDX39A, TP63, MTOR, COBLL1, HTRA1, BIRC5, LIMS2, SLC16A4, TNFRSF10A, PKM, SFRP1, MYC, MCL1, MIR34A, HAPLN1, TPBG, CBX4, GSTM1, EWSR1,
EPHB4, EIF4EBP1, TCN2, ADIPOQ, MSLN, TGFB1, CHRFAM7A, CADM1, SFRP2, THY1, XIAP, ELAVL1, XRCC1, MCM7, ITGA3, PARP1, CDKN1B, CTAG1B, EFEMP2, MIR103A1, SMAD2, CA9, STAT3, KAZALD1, CUL4A,
EGFR, PDGFD, AHNAK, EIF4E, VIM, IGF1, TUSC2, RASGRF2, SLC2A1, CDKN2B, RASSF1, CDKN1A, MIR92A1, EPOR, CRTAM, MMP2, GMNN, POSTN, YES1, CLDN4, AXL, BRCA1, XRCC6, YAP1, WIF1,
HMGB1, MIR16-1, SOD2, LOXL4, HIF1A, CD74, NTS, ANGPT1, PEA15
